# Butanoate metabolism

Organism: Mus musculus
Source: miEAA, KEGG mature

microRNAs (64):
- mmu-let-7b-5p
- mmu-miR-105
- mmu-miR-124-3p
- mmu-miR-126a-5p
- mmu-miR-127-3p
- mmu-miR-129-1-3p
- mmu-miR-129-2-3p
- mmu-miR-129-5p
- mmu-miR-150-5p
- mmu-miR-1843a-5p
- mmu-miR-185-5p
- mmu-miR-188-3p
- mmu-miR-1896
- mmu-miR-1912-3p
- mmu-miR-1964-5p
- mmu-miR-19b-3p
- mmu-miR-26a-5p
- mmu-miR-291a-3p
- mmu-miR-294-3p
- mmu-miR-295-3p
- mmu-miR-301b-3p
- mmu-miR-302a-3p
- mmu-miR-302b-3p
- mmu-miR-302d-3p
- mmu-miR-3064-5p
- mmu-miR-3085-3p
- mmu-miR-3087-3p
- mmu-miR-30e-5p
- mmu-miR-3100-3p
- mmu-miR-3110-5p
- mmu-miR-324-3p
- mmu-miR-329-3p
- mmu-miR-337-5p
- mmu-miR-340-5p
- mmu-miR-342-3p
- mmu-miR-3470a
- mmu-miR-3473a
- mmu-miR-362-3p
- mmu-miR-362-5p
- mmu-miR-376c-3p
- mmu-miR-377-3p
- mmu-miR-380-3p
- mmu-miR-466d-5p
- mmu-miR-466f-3p
- mmu-miR-466i-3p
- mmu-miR-466i-5p
- mmu-miR-466k
- mmu-miR-466l-5p
- mmu-miR-466n-5p
- mmu-miR-467f
- mmu-miR-5123
- mmu-miR-5125
- mmu-miR-5127
- mmu-miR-541-5p
- mmu-miR-542-3p
- mmu-miR-669a-5p
- mmu-miR-669f-3p
- mmu-miR-669f-5p
- mmu-miR-669l-5p
- mmu-miR-669p-5p
- mmu-miR-695
- mmu-miR-7a-5p
- mmu-miR-7b-5p
- mmu-miR-882
